# PMC10022194-12957 2022 2836 MOESM1 ESM.xlsx-down-regulated-Unnamed 4

Organism: Homo sapiens
Source: Enrichr library Rummagene signatures
Set type: gene sets mined from supplementary tables of open-access papers
Resource: https://rummagene.com/

Labelled down (121):
- A1CF (APOBEC1 complementation factor)
- ABAT (4-aminobutyrate aminotransferase)
- ACADM (acyl-CoA dehydrogenase medium chain)
- ACADSB (acyl-CoA dehydrogenase short/branched chain)
- ACO1 (aconitase 1)
- ACSF2 (acyl-CoA synthetase family member 2)
- ADAMTSL2 (ADAMTS like 2)
- AFM (afamin)
- AGMAT (agmatinase (putative))
- AKIRIN1 (akirin 1)
- ALB (albumin)
- ANGPTL3 (angiopoietin like 3)
- ANK2 (ankyrin 2)
- AOX1 (aldehyde oxidase 1)
- ARHGAP18 (Rho GTPase activating protein 18)
- ARNT2 (aryl hydrocarbon receptor nuclear translocator 2)
- AUTS2 (activator of transcription and developmental regulator AUTS2)
- CADPS2 (calcium dependent secretion activator 2)
- CD9 (CD9 molecule)
- CDH1 (cadherin 1)
- CHGB (chromogranin B)
- CTXN3 (cortexin 3)
- CXCL12 (C-X-C motif chemokine ligand 12)
- CYB5A (cytochrome b5 type A)
- CYP4A11 (cytochrome P450 family 4 subfamily A member 11)
- CYP4A22 (cytochrome P450 family 4 subfamily A member 22)
- DAO (D-amino acid oxidase)
- DBT (dihydrolipoamide branched chain transacylase E2)
- DCXR (dicarbonyl and L-xylulose reductase)
- DDC (dopa decarboxylase)
- DIO1 (iodothyronine deiodinase 1)
- DSP (desmoplakin)
- DUSP1 (dual specificity phosphatase 1)
- DUSP6 (dual specificity phosphatase 6)
- ECHDC3 (enoyl-CoA hydratase domain containing 3)
- ELF5 (E74 like ETS transcription factor 5)
- EPCAM (epithelial cell adhesion molecule)
- EPHX2 (epoxide hydrolase 2)
- ERG (ETS transcription factor ERG)
- ERRFI1 (ERBB receptor feedback inhibitor 1)
- F11 (coagulation factor XI)
- FBP1 (fructose-bisphosphatase 1)
- FECH (ferrochelatase)
- FOLH1 (folate hydrolase 1)
- FOLH1B (folate hydrolase 1B (pseudogene))
- FOS (Fos proto-oncogene, AP-1 transcription factor subunit)
- FRAS1 (Fraser extracellular matrix complex subunit 1)
- FRZB (frizzled related protein)
- FTCD (formimidoyltransferase cyclodeaminase)
- FZD7 (frizzled class receptor 7)
- G6PC1 (glucose-6-phosphatase catalytic subunit 1)
- GADD45B (growth arrest and DNA damage inducible beta)
- GATA2 (GATA binding protein 2)
- GATM (glycine amidinotransferase)
- GIPC2 (GIPC PDZ domain containing family member 2)
- GLTP (glycolipid transfer protein)
- GPX3 (glutathione peroxidase 3)
- GRB14 (growth factor receptor bound protein 14)
- GSTA1 (glutathione S-transferase alpha 1)
- GSTA2 (glutathione S-transferase alpha 2)
- GSTA3 (glutathione S-transferase alpha 3)
- GSTA5 (glutathione S-transferase alpha 5)
- HADH (hydroxyacyl-CoA dehydrogenase)
- HMGCR (3-hydroxy-3-methylglutaryl-CoA reductase)
- HMGCS2 (3-hydroxy-3-methylglutaryl-CoA synthase 2)
- HS6ST2 (heparan sulfate 6-O-sulfotransferase 2)
- IER3 (immediate early response 3)
- IGF2 (insulin like growth factor 2)
- IL13RA2 (interleukin 13 receptor subunit alpha 2)
- IQGAP2 (IQ motif containing GTPase activating protein 2)
- IRS1 (insulin receptor substrate 1)
- ITPR1 (inositol 1,4,5-trisphosphate receptor type 1)
- KCTD1 (potassium channel tetramerization domain containing 1)
- KHK (ketohexokinase)
- LAMC3 (laminin subunit gamma 3)
- LMO2 (LIM domain only 2)
- LPL (lipoprotein lipase)
- LRRC32 (leucine rich repeat containing 32)
- MGAM (maltase-glucoamylase)
- MIOX (myo-inositol oxygenase)
- MSRA (methionine sulfoxide reductase A)
- MT1X (metallothionein 1X)
- MT2A (metallothionein 2A)
- MYH10 (myosin heavy chain 10)
- NAP1L5 (nucleosome assembly protein 1 like 5)
- NEDD9 (neural precursor cell expressed, developmentally down-regulated 9)
- NPR3 (natriuretic peptide receptor 3)
- NRN1 (neuritin 1)
- PALM (paralemmin)
- PANK1 (pantothenate kinase 1)
- PCK2 (phosphoenolpyruvate carboxykinase 2, mitochondrial)
- PCYOX1 (prenylcysteine oxidase 1)
- PEPD (peptidase D)
- PFKFB3 (6-phosphofructo-2-kinase/fructose-2,6-biphosphatase 3)
- PLS3 (plastin 3)
- PNP (purine nucleoside phosphorylase)
- PRMT6 (protein arginine methyltransferase 6)
- PRSS23 (serine protease 23)
- PSAT1 (phosphoserine aminotransferase 1)
- RALGPS1 (Ral GEF with PH domain and SH3 binding motif 1)
- RBP7 (retinol binding protein 7)
- SELENBP1 (selenium binding protein 1)
- SGMS1 (sphingomyelin synthase 1)
- SH3BGRL2 (SH3 domain binding glutamate rich protein like 2)
- SLC22A7 (solute carrier family 22 member 7)
- SLC22A8 (solute carrier family 22 member 8)
- SLC23A3 (solute carrier family 23 member 3)
- SLC25A4 (solute carrier family 25 member 4)
- SLC7A13 (solute carrier family 7 member 13)
- SLC7A8 (solute carrier family 7 member 8)
- SNRPN (small nuclear ribonucleoprotein polypeptide N)
- SNURF (SNRPN upstream open reading frame)
- TCEAL7 (transcription elongation factor A like 7)
- TMEM125 (transmembrane protein 125)
- TMEM38B (transmembrane protein 38B)
- TOX3 (TOX high mobility group box family member 3)
- TREH (trehalase)
- TYRP1 (tyrosinase related protein 1)
- UAP1 (UDP-N-acetylglucosamine pyrophosphorylase 1)
- UPB1 (beta-ureidopropionase 1)
- UPP2 (uridine phosphorylase 2)

Study: PMC10022194
